GO term: growth hormone-releasing hormone receptor binding
Species: Mus musculus
Database: Gene Ontology annotations
Description: Binding to a growth hormone-releasing hormone receptor.
Identifier: GO:0031770
Parent terms: is a neuropeptide receptor binding
Aspect: molecular function
Evidence codes: IBA biological aspect of ancestor; IEA electronic annotation; IPI physical interaction; ISO sequence orthology

Genes annotated directly (1):
- Ghrh (growth hormone releasing hormone): enables, IPI with Ghrhr PMID:11773624; IBA; IEA; ISO
